Organism: Homo sapiens
Source: Harmonizome dataset DISEASES Text-mining Gene-Disease Association Evidence Scores
Set type: disease
Association: gene-disease associations from automated text-mining of biomedical literature
Measurement: association by text-mining

Genes (65):
TSPY1, TSPY10, TSPY3, SRY, ZFY, RBMY1J, RBMY1F, TSPYL2, WT1, POU5F1, RPS4Y1, CDY1, VCY1B, VCY, CDY1B, NANOG, POU5F1B, PRKY, DMRT1, FOXL2, DAZ1, SOX9, DAZ2, VCX3B, VCX3A,
MAGEA4, UTY, SOX17, KITLG, USP9Y, RBMY1A1, GNAI2, KLF10, TFAP2C, SALL4, MECOM, SRD5A2, KDM5C, EEF1A2, AR, ALPG, ALPP, ALPL, CCNB1, CAT, ELP1, CDK1, YARS1, BAK1, SHOX,
SOX2, CASK, TCF4, HSD17B6, TBX1, FOXA1, NR5A1, AMELY, EEF1A1, CYP17A1, AMELX, AFP, INHA, SERPINA6, HSD17B1P1

Set: gonadoblastoma
A cell type benign neoplasm that is composed_of a mixture of gonadal elements. (Human Disease Ontology, DOID_3301)
